PI3K Events In ERBB2 Signaling R-HSA-1963642
Homo sapiens, Enrichr library Reactome 2022

Set type: genes taking part in a curated pathway
Resource: https://reactome.org/download-data

Genes (16):
NRG3, HBEGF, EREG, NRG4, NRG1, PIK3CA, ERBB3, BTC, EGFR, PIK3R1, EGF, NRG2, GRB2, ERBB2, PIGU, ERBB4
